Organism: Saccharomyces cerevisiae S288C
Source: Saccharomyces Genome Database phenotype annotations

Genes whose perturbation gives this phenotype (3):
- ASI2 (Asi2p): null, classical genetics PMID:18628907
- ECM33 (Ecm33p): null, classical genetics PMID:18628907
- KHA1 (Kha1p): null, classical genetics PMID:18628907

Phenotype: chemical compound excretion: increased ((1->3)-beta-D-glucan)
Parent terms: is a chemical compound excretion: increased
